Transcription factor: FLYWCH1 (FLYWCH-type zinc finger 1)
Species: Homo sapiens
Database: ChEA3 tissue library, retina
Content: genes co-expressed with the factor in samples of this tissue

Co-expressed genes (300):
FKBP8 NR1H2 XAB2 TEX264 MED16 PFKL ATP6V0D1 MLST8 UBXN6 SGTA SLC25A11 GPR108 DGCR6L GET3 GAMT B3GAT3 SCYL1 RHBDD3 CLCN7 THAP7 AMPD2 ASMTL SPHK2 WWP2 NDUFA13
TMEM141 TBC1D22A MICOS13 TOLLIP TCF25 BTBD2 BSG LMF1 SLC35H1 ALDOA MYG1 PRDX5 CDIPT TRAPPC9 CCDC106 PEMT MRPL28 PEPD KEAP1 AC007325.4 PEX16 RNH1 BBLN TOM1 AIP
EVI5L LDHD HDAC11 DEDD2 GPAA1 WDR24 GORASP1 NUCB1 TKFC SEC14L2 COPE EHD3 CCDC22 GHDC TMEM222 CHMP2A KLHL22 NDUFB7 GTF2F1 C19orf25 VPS51 SCAND1 SNX21 FKBP2 NDUFS8
WFS1 NME3 GOT2 SNTA1 NDUFS7 TRAPPC6A ABCB8 ELOB VEGFB LYPLA2 CLPTM1 RHBDD2 NDUFA11 GPR137 SCAMP4 DEAF1 SHARPIN COPS7A PTGES2 CC2D1A METRNL ZBTB45 EIF3G MAP2K2 TSC22D4
ATP6AP1 CHMP6 AKR7A2 LAMTOR4 JMJD8 DEXI ACO2 RILP OGDH SPATA20 SLC45A4 HSD17B14 PPP6R2 COMT TMEM219 MPV17L2 STX5 ATP6V0E2 ACOT8 ALKBH7 RGS14 FIS1 ASPSCR1 RALY ISOC2
IDH3G BAD SLC25A6 URGCP TAB1 CORO1B WDR81 ARL2 GCAT SREBF1 VPS18 FBXO6 C16orf86 ZNF524 AK1 ERI3 TXN2 BCAP31 ZNF574 CNP DDX49 NDUFA3 R3HDM4 MUL1 SCAMP3
MARCHF2 PTDSS2 HEXIM2 ALG12 TMEM109 FAM53B ZFPL1 SLC6A8 NDUFAF3 TMEM129 FGFRL1 HACL2 SLC27A4 MRPL34 RANBP3 NPRL3 ATP5F1D BLVRB FLOT2 DDRGK1 BTD SLC16A11 GPS1 ARFIP2 RAB11B
PEX11G PCYT2 HMOX2 SLC39A3 TMEM161A RNF40 TIMM17B SPNS1 TMED1 PUF60 TMEM115 ZNF358 PKIG SOD1 CHID1 PDK2 DEF8 EPAS1 ATP6V1F CA11 WDR25 STUB1 NLRX1 MRPL54 EPHX1
RNASEK NRSN2 PIP5K1C RABAC1 SLC66A2 AC004754.3 PHYHD1 PNKD TFPT NUDT16L1 ACP5 ESS2 POLRMT ABHD14A UCK1 SYS1 YIPF2 ECSIT FBXW9 NECAB3 PIGQ TXNDC11 HDDC3 ASPNAT TRMT112
TMEM205 TMEM187 LMAN2 SSNA1 NUDT14 NPAS1 B9D1 MAPK3 ZFTRAF1 HSBP1L1 VAC14 MCRIP2 CIC ZNF205 TECR CIAO3 ADRM1 VPS4A POLR2E TIMM13 GSTP1 SELENOW SLC61A1 CD320 CYP2T1P
ANAPC2 USF2 ARAF PQBP1 SSR4 PARD6A UQCR10 GPX4 XYLT2 ACP2 CFAP410 NDUFV1 SLC35E4 PTPA COX6A1 BRF1 ULK1 RNF31 ALDH4A1 OS9 PGAP6 COX8A MPND THOP1 TMEM184B
RFXANK ZC3H3 FBXW5 MRPL40 PLD3 TMEM94 TMEM143 PAQR4 AP2A1 ROMO1 DNAL4 DPP7 EIF3K GDPD5 JADE2 GARIN5A SOX15 ABCF3 SLC7A5 JOSD2 UBN1 AP1B1 CHADL KRABD3 P4HTM
